# PMC7494676-mmc2.xlsx-MSK-Hugo Symbol SIK1

Organism: Homo sapiens
Source: Enrichr library Rummagene kinases
Set type: gene sets mined from supplementary tables of open-access papers
Resource: https://rummagene.com/

Genes (330):
BARD1, HNF1A, MET, PGR, FAT1, NOTCH2, SUFU, RUNX1, CDC42, BRD4, SDHA, INHA, NEGR1, NKX3-1, RAF1, NBN, PIK3CG, TSC2, EPHA3, EP300, TET1, MAX, PIK3CB, NSD1, TP63,
KRAS, PTPRT, RPS6KB2, IRS1, SMAD2, GATA1, PAK5, HGF, TCF3, EPHA5, KDR, CCNE1, CDC73, PTCH1, DNMT3B, MSH6, TP53BP1, PDGFRA, BRIP1, STK40, CTCF, BCL2, H3C14, PIK3R2, ANKRD11,
PHOX2B, FYN, IRF4, PRKN, AURKA, ETV1, INSRR, PDGFRB, STK11, MST1, PALB2, SMAD4, GNAS, NUP93, ATM, CCND2, STAG2, U2AF1, ALOX12B, PPM1D, KMT2A, H3C15, TSHR, BAP1, MYCL,
NFE2L2, POLE, CYSLTR2, SH2D1A, ZFHX3, MUTYH, ERCC2, BMPR1A, EPHA7, MDM4, FOXO1, RAD51, NCOA3, CRLF2, H3C13, PIK3C2G, FUBP1, CENPA, RHEB, ABRAXAS1, MAP3K1, KDM6A, MAP2K1, SMARCA4, DOT1L,
SMARCD1, GRIN2A, STAT3, RASA1, LATS2, SH2B3, RAD51C, CTLA4, BRCA1, PAK1, FANCA, BBC3, CASP8, SRC, PMS1, RAD51B, SMARCB1, MYCN, AXIN1, SDHAF2, BRAF, FOXP1, BCL6, RARA, ARID1A,
E2F3, MTOR, DAXX, RNF43, EIF4A2, FLT3, GATA2, CDKN1A, PBRM1, AKT2, RAD50, MST1R, SMAD3, NOTCH1, PTPRD, NTRK2, TRAF2, TGFBR2, MRE11, KIT, INHBA, DIS3, FLT4, FANCC, PTPRS,
KLF4, SF3B1, MAP2K4, IGF1R, MED12, ESR1, IDH1, EPHB1, JUN, JAK2, TBX3, TMPRSS2, FGF4, NTRK3, KDM5C, IL10, BCOR, GATA3, DNMT1, MALT1, RYBP, CD79B, CARD11, BLM, PARP1,
TET2, SETD2, IKZF1, AXIN2, RB1, TCF7L2, MEN1, PIK3R3, CDH1, GNA11, FOXL2, ARAF, NOTCH4, PMS2, NTRK1, NRAS, INSR, SDHC, YES1, PTEN, TGFBR1, EIF1AX, XPO1, CSF3R, H3C2,
MDM2, RBM10, FGFR1, TRAF7, IFNGR1, ASXL2, ARID2, FBXW7, GPS2, TENT5C, PIK3C3, CUL3, LATS1, KDM5A, IGF2, NCOR1, MPL, FGF19, DNMT3A, MEF2B, EIF1AY, KEAP1, ERBB2, SOX17, RET,
PDCD1, MST1L, FH, PLK2, WT1, MYOD1, ARID1B, MSH2, PTPN11, CHEK1, BRCA2, RAD54L, FGF3, PAX5, CHEK2, RAD51D, JAK3, INPP4B, FGFR2, FGFR4, CD274, GLI1, NF2, H1-2, RHOA,
EZH2, GSK3B, ASXL1, MGA, IL7R, FOXA1, RPS6KA4, ERBB3, ROS1, SPEN, MYCLP1, DDR2, B2M, NPM1, NOTCH3, ELF3, CDK12, ACVR1, AMER1, INPP4A, JAK1, PIM1, RECQL4, YAP1, ETV6,
CREBBP, SDHB, SMO, KMT2C, COP1, ERG, CIC, ERCC5, EGFR, TERT, AR, BORCS8-MEF2B, IRS2, REL, ABL1, CXCR4, NKX2-1, CDKN2A, BTK, HOXB13, PIK3CA, MDC1, CSF1R, CDK4, ALK,
RPTOR, ICOSLG, ATR, CTNNB1, PPP2R1A, CBL, POLD1, DICER1, ATRX, BCL10, FLT1, NF1, SLX4, ARID5B, ERRFI1, TP53, APC, RICTOR, TSC1, AKT3, CEBPA, ERBB4, MITF, SHQ1, AXL,
SOX9, PLCG2, DROSHA, MAP3K13, TOP1

Study: PMC7494676
